Organism: Mus musculus
Source: miEAA, GO Annotations indirect mature

microRNAs (9):
- mmu-miR-1195
- mmu-miR-133a-3p
- mmu-miR-1a-3p
- mmu-miR-206-3p
- mmu-miR-3082-5p
- mmu-miR-3089-5p
- mmu-miR-706
- mmu-miR-804
- mmu-miR-883b-5p

microRNA set: nucleotide binding (GO:0000166)
